Organism: Homo sapiens
Source: Harmonizome dataset GO Biological Process Annotations 2025
Set type: biological process
Association: gene-biological process associations from curated gene annotations
Measurement: association by literature curation

Genes (27):
- MYB (MYB proto-oncogene, transcription factor)
- ALAS2 (5'-aminolevulinate synthase 2)
- GP1BB (glycoprotein Ib platelet subunit beta)
- GP5 (glycoprotein V platelet)
- ATP6AP1 (ATPase H+ transporting accessory protein 1)
- GP9 (glycoprotein IX platelet)
- THPO (thrombopoietin)
- MPIG6B (megakaryocyte and platelet inhibitory receptor G6b)
- GP1BA (glycoprotein Ib platelet subunit alpha)
- TLR2 (toll like receptor 2)
- GATA1 (GATA binding protein 1)
- ZNF385A (zinc finger protein 385A)
- FLNA (filamin A)
- FOXP1 (forkhead box P1)
- LYAR (Ly1 antibody reactive)
- APP (amyloid beta precursor protein)
- CEBPB (CCAAT enhancer binding protein beta)
- NRROS (negative regulator of reactive oxygen species)
- ALAS1 (5'-aminolevulinate synthase 1)
- ABCB10 (ATP binding cassette subfamily B member 10)
- ANXA2 (annexin A2)
- SH2B3 (SH2B adaptor protein 3)
- MBD4 (methyl-CpG binding domain 4, DNA glycosylase)
- KIT (KIT proto-oncogene, receptor tyrosine kinase)
- DMTN (dematin actin binding protein)
- NCKAP1L (NCK associated protein 1 like)
- EVI2B (ecotropic viral integration site 2B)

Set: myeloid cell development
The process whose specific outcome is the progression of a myeloid cell over time, from its formation to the mature structure. (Gene Ontology, GO_0061515)
Link: http://amigo.geneontology.org/amigo/term/GO:0061515
